Organism: Homo sapiens
Source: CellMarker 2.0
Tissue: Bone marrow
Condition: normal

Marker genes (16):
- CD14 (CD14 molecule): experiment (PMID 32325141, 34956173)
- MSR1 (macrophage scavenger receptor 1): reported as CD204; experiment (PMID 31196946)
- IRF5 (interferon regulatory factor 5): experiment (PMID 29762983)
- CD68 (CD68 molecule): experiment (PMID 31196946, 32325141, 8142648); review (PMID 32485263)
- CD86 (CD86 molecule): experiment (PMID 34956173); review (PMID 30525446)
- CD34 (CD34 molecule): experiment (PMID 32325141)
- ITGAM (integrin subunit alpha M): experiment (PMID 32325141)
- MRC1 (mannose receptor C-type 1): reported as CD206; experiment (PMID 28904023, 31196946, 34956173)
- IL10 (interleukin 10): reported as IL-10; experiment (PMID 34956173)
- CSF3R (colony stimulating factor 3 receptor): experiment (PMID 32325141)
- CD163 (CD163 molecule): experiment (PMID 31196946)
- ARG1 (arginase 1): experiment (PMID 28904023)
- CD209 (CD209 molecule): experiment (PMID 31196946)
- F4/80: experiment (PMID 19492422)
- Mac-1: experiment (PMID 19492422)
- FGD2 (FYVE, RhoGEF and PH domain containing 2): experiment (PMID 34845188)

Cell type: Macrophage, Bone marrow
Cell Ontology: CL:0000235
Papers: Establishment of two permanent human bone marrow stromal cell lines with long-term post irradiation feeder capacity. Blood 1994 (PMID 8142648) | A novel osteoclast precursor cell line, 4B12, recapitulates the features of primary osteoclast differentiation and function: enhanced transfection efficiency before and after differentiation. Journal of cellular physiology 2009 (PMID 19492422) | alpha-Linolenic acid-derived metabolites from gut lactic acid bacteria induce differentiation of anti-inflammatory M2 macrophages through G protein-coupled receptor 40. FASEB journal : official publication of the Federation of American Societies for Experimental Biology 2017 (PMID 28904023) | [Interferon regulatory factor 5(IRF5) regulates the differentiation of bone marrow-derived macrophages in mice]. Xi bao yu fen zi mian yi xue za zhi = Chinese journal of cellular and molecular 2017 (PMID 29762983) | Fluorous-Soluble Metal Chelate for Sensitive Fluorine-19 Magnetic Resonance Imaging Nanoemulsion Probes. ACS nano 2019 (PMID 30525446) | Fibrocyte accumulation in the airway walls of COPD patients. The European respiratory journal 2019 (PMID 31196946) | Defective Sec61α1 underlies a novel cause of autosomal dominant severe congenital neutropenia. The Journal of allergy and clinical immunology 2020 (PMID 32325141) | CD4 + and CD8 + cytotoxic T lymphocytes may induce mesenchymal cell apoptosis in IgG 8-related disease. The Journal of allergy and clinical immunology 2020 (PMID 32485263)
